GO term: inward rectifier potassium channel complex
Species: Mus musculus
Database: Gene Ontology annotations
Description: A protein complex which is capable of inward rectifier potassium channel activity.
Identifier: GO:1902937
Parent terms: is a voltage-gated potassium channel complex
Aspect: cellular component
Evidence codes: IDA direct assay; IEA electronic annotation; ISO sequence orthology

Genes annotated directly (6):
- Kcnh2 (potassium voltage-gated channel, subfamily H (eag-related), member 2): part of, ISO
- Kcnj3 (potassium inwardly-rectifying channel, subfamily J, member 3): part of, IDA PMID:10341034; IEA
- Kcnj5 (potassium inwardly-rectifying channel, subfamily J, member 5): part of, IDA PMID:10341034; IEA
- Kcnj6 (potassium inwardly-rectifying channel, subfamily J, member 6): part of, IDA PMID:10341034; IEA
- Kcnj9 (potassium inwardly-rectifying channel, subfamily J, member 9): part of, IDA PMID:10341034; IEA
- Kcnk1 (potassium channel, subfamily K, member 1): part of, IDA PMID:9013852
